Organism: Caenorhabditis elegans
Source: WormBase anatomy annotations

Genes expressed here (9):
- cdc-5L (Cell division cycle 5-like protein): WBPaper00040986
- R144.3 (C2H2-type domain-containing protein): WBPaper00040986
- eor-1 (C2H2-type domain-containing protein;Zinc finger protein): WBPaper00040986 | enriched, WBPaper00061340
- elt-6 (Transcription factor elt-6): WBPaper00004833
- ten-1 (EGF-like domain-containing protein;Teneurin-1;Tox-GHH domain-containing protein): WBPaper00025239
- ceh-41 (Homeobox domain-containing protein): WBPaper00040986
- egl-18 (Putative transcription factor egl-18): WBPaper00004833
- hlh-14 (Helix-loop-helix protein 14): WBPaper00006354 | enriched, WBPaper00061340
- hcp-3 (Histone H3-like centromeric protein hcp-3): uncertain, WBPaper00005281

Genes expressed here: enriched, WBPaper00061340 (297):
aat-8, acly-2, adah-1, adt-1, AH9.3, alkb-8, apn-1, arl-5, arrd-1, asp-4, atgl-1, attf-4, B0432.10, B0432.8, bath-38, bmk-1, brd-1, bub-1, C01G10.9, C03C10.2, C03C10.5, C04A11.2, C07H6.9, C08F1.10, C08F1.6,
C09F5.3, C09G4.4, C14E2.11, C24H12.1, C24H12.2, C34C12.2, C34F6.5, C36B1.14, C40A11.3, C40A11.4, C43D7.8, cank-26, cav-1, ccep-135, cdc-26, cdh-4, cdk-1, cdt-1, cec-5, ced-12, ceh-20, ceh-43, ceh-99, ces-1, chaf-1,
chdp-1, chmp-7, cir-1, clec-12, clpf-1, cnd-1, csa-1, csc-1, ctf-18, cutl-25, cyk-4, damt-1, ddr-2, dgn-1, div-1, dma-1, dot-1.4, dph-1, dph-3, duxl-1, dys-1, E01G4.5, EEED8.15, egl-44, enee-1,
epc-1, erh-2, F01F1.11, F07C6.4, F08C6.5, F10C1.9, F10E7.1, F14D7.2, F15D3.9, F22E5.20, F26F4.6, F26F4.8, F29G9.1, F36A2.3, F40G9.6, F42E11.3, F42G2.2, F45C12.17, F48E3.6, F49E2.5, F53C3.11, F54E7.9, F56A8.4, F57G12.1, F58D2.3,
F59E12.1, fbxb-100, fbxb-103, fbxb-11, fbxb-13, fbxb-37, fbxb-45, fbxb-65, fbxb-7, fbxb-8, fbxb-85, fbxb-88, fbxb-98, fbxc-19, fbxc-20, fbxc-29, fbxc-51, fbxl-2, flh-3, frm-2, fsn-1, gcna-1, gem-4, gfi-3, gmn-1,
gogo-1, grl-7, H06I04.5, haf-6, hcp-4, hcp-6, hda-2, hil-2, hil-3, him-1, him-10, his-24, his-32, hmg-1.1, hmg-1.2, hmg-11, homt-1, hpl-2, hpo-31, htz-1, ify-1, JC8.4, K01A6.5, K03H1.7, kbp-1,
kbp-2, kle-2, klp-19, knl-2, lbp-1, lbp-3, lem-2, lem-3, lin-11, lin-17, lin-28, lron-11, M01D1.12, mdt-17, mdt-20, met-1, mis-12, mix-1, mnk-1, mom-4, mom-5, mrps-11, mzt-1, ncbp-2, ndc-80,
npp-16, pab-2, pcmd-1, pcp-1, pen-2, phf-10, phf-5, pif-1, plk-1, pnk-1, pnk-4, pole-2, pqn-59, prcc-1, prp-3, R04A9.7, R04E5.9, R12H7.4, R13A5.11, R166.3, rad-50, rae-1, rba-1, rei-1, rfc-3,
rig-1, rnp-3, rsa-1, rsa-2, sas-5, sdz-14, sdz-5, sem-5, sft-1, sfxn-2, sgo-1, skr-19, skr-20, sld-5, smg-3, smgl-2, smrn-1, smu-1, smu-2, snpc-3.4, snr-3, spd-5, sre-27, srt-63, sto-1,
suf-1, sws-1, swsn-9, sys-1, T01C3.11, T02E9.5, T02G5.14, T04D1.2, T04F8.9, T05A7.3, T16A1.10, T25D3.3, T25E12.6, T27A1.2, T27A1.3, tads-1, tag-342, tass-1, tcl-2, tsr-2, ttc-5, tub-2, ugt-29, ugt-50, ulp-2,
unc-3, unc-75, vab-15, ver-3, W04A8.1, W04A8.3, W04A8.4, W08A12.3, W08E3.4, W09G3.1, W10D9.1, wac-1.2, wars-1, wrm-1, Y106G6H.16, Y17G9B.11, Y17G9B.2, Y17G9B.8, Y18H1A.2, Y20C6A.4, Y27F2A.8, Y37E11AL.3, Y37E3.30, Y43F8C.16, Y45G5AM.5,
Y45G5AM.7, Y47G6A.31, Y47H9C.8, Y54E5A.5, Y54G11A.2, Y57A10C.11, Y69A2AR.28, Y69H2.10, Y71F9AL.6, Y71F9AL.7, Y75B8A.18, Y94H6A.3, Y95D11A.3, zag-1, zip-4, ZK1127.3, ZK1248.19, ZK430.5, ZK512.1, ZK930.6, ztf-11, zyg-1

Structure: ABprapppaa
embryonic cell
Identifier: WBbt:0006234
Parent terms: is a embryonic cell
